Gene set: ATF1
Organism: Homo sapiens
Source: Harmonizome dataset ENCODE Transcription Factor Targets (part 1 of 3)
Set type: transcription factor
Association: target gene-transcription factor associations by binding of transcription factor near transcription start site of gene
Measurement: transcription factor DNA-binding by ChIP-seq
activating transcription factor 1. This gene encodes an activating transcription factor, which belongs to the ATF subfamily and bZIP (basic-region leucine zipper) family. It influences cellular physiologic processes by regulating the expression of downstream target genes, which are related to growth, survival, and other cellular activities. This protein is phosphorylated at serine 63 in its kinase-inducible domain by serine/threonine kinases, cAMP-dependent protein kinase A, calmodulin-dependent protein kinase I/II, mitogen- and stress-activated protein kinase and cyclin-dependent kinase 3 (cdk-3). Its phosphorylation enhances its transactivation and transcriptional activities, and enhances cell transformation. Fusion of this gene and FUS on chromosome 16 or EWSR1 on chromosome 22 induced by translocation generates chimeric proteins in angiomatoid fibrous histiocytoma and clear cell sarcoma. This gene has a pseudogene on chromosome 6. [provided by RefSeq, Aug 2010] (NCBI Entrez Gene Database, 466)
Link: http://www.ncbi.nlm.nih.gov/gene/466

Genes (6396):
AAAS, AAGAB, AAK1, AAMDC, AAMP, AANAT, AARS1, AARS2, AARSD1, AASDH, AASDHPPT, AATF, ABCA11P, ABCA15P, ABCA7, ABCA8, ABCB10, ABCB6, ABCB8, ABCC5, ABCD3, ABCE1, ABCF2, ABCG1, ABHD11,
ABHD17A, ABHD2, ABHD8, ABI1, ABI3BP, ABITRAM, ABRA, ABRAXAS1, ABT1, ACAA1, ACAD10, ACAD8, ACAD9, ACADSB, ACAP2, ACAP3, ACAT2, ACBD5, ACBD6, ACCS, ACD, ACIN1, ACLY, ACO2, ACOT11,
ACOT13, ACOT7, ACOT8, ACOT9, ACOX3, ACP1, ACP2, ACP5, ACSM1, ACSM3, ACSM4, ACSS2, ACTL6A, ACTMAP, ACTN1, ACTR1A, ACTR1B, ACTR3B, ACTR3C, ACTR5, ACTR6, ACVRL1, ACY1, ADAM10, ADAM22,
ADAM9, ADAMTS6, ADAR, ADAT1, ADAT2, ADAT3, ADCK5, ADGRD1, ADGRF3, ADGRG3, ADGRG5, ADGRG7, ADGRL1, ADIPOR1, ADIPOR2, ADNP, ADNP2, ADO, ADORA3, ADPGK, ADPRS, ADRA1A, ADRM1, ADSS2, AEN,
AFAP1-AS1, AFF1, AFF4, AFG2B, AFMID, AFTPH, AGER, AGFG2, AGGF1, AGO1, AGO4, AGPAT1, AGPAT4, AGR3, AGTPBP1, AHCTF1, AHCYL1, AHCYL2, AHI1, AHI1-DT, AHNAK2, AHSA1, AHSA2P, AICDA, AIG1,
AIM2, AIMP1, AIMP2, AIP, AIRIM, AK2, AK8, AKAP17A, AKAP8, AKAP8L, AKIRIN1, AKIRIN2, AKR1C1, AKR1C6P, AKT1S1, AKT2, AKTIP, ALDH16A1, ALDH1A2, ALDH3B1, ALDH6A1, ALDOA, ALDOC, ALG10, ALG10B,
ALG13, ALG14, ALG2, ALKBH2, ALKBH3, ALKBH5, ALKBH6, ALKBH7, ALKBH8, ALOX5AP, ALOXE3, ALS2, ALYREF, AMD1, AMFR, AMN1, AMOTL1, AMPD2, AMZ2, AMZ2P1, ANAPC10, ANAPC11, ANAPC13, ANAPC15, ANAPC2,
ANAPC5, ANG, ANGEL1, ANGEL2, ANGPT1, ANKHD1, ANKHD1-EIF4EBP3, ANKIB1, ANKRA2, ANKRD11, ANKRD12, ANKRD13C, ANKRD13C-DT, ANKRD17, ANKRD24, ANKRD27, ANKRD28, ANKRD30BL, ANKRD33, ANKRD36, ANKRD36B, ANKRD37, ANKRD40, ANKRD40CL, ANKRD42,
ANKRD45, ANKRD49, ANKRD53, ANKRD54, ANKS1A, ANKS3, ANKZF1, ANO6, ANO8, ANP32B, ANP32E, ANTXR2, ANXA2R, ANXA3, AOPEP, AP1AR, AP1G1, AP1M1, AP2A1, AP2B1, AP2M1, AP2S1, AP3D1, AP3M2, AP3S1,
AP3S2, AP4B1, AP4E1, AP4S1, AP5M1, AP5S1, AP5Z1, APBA3, APBB3, APEX1, APEX2, APH1A, API5, APIP, APLF, APLNR, APLP2, APMAP, APOBEC2, APOBEC3B, APOBEC3C, APOBR, APOC1, APOC1P1, APOL2,
APOL6, APOLD1, APOM, APOO, APPBP2, APPL1, APTX, AQP10, AQP3, AQR, ARAF, ARAP3, ARB2A, ARCN1, AREL1, ARF1, ARF4, ARF5, ARF6, ARFGAP1, ARFGAP2, ARFGAP3, ARFIP2, ARG2, ARGFXP2,
ARHGAP11A, ARHGAP11B, ARHGAP18, ARHGAP19, ARHGAP19-SLIT1, ARHGAP26, ARHGDIB, ARHGDIG, ARHGEF1, ARHGEF12, ARHGEF6, ARID2, ARID3A, ARID3B, ARID4A, ARID4B, ARID5A, ARIH1, ARIH2, ARIH2OS, ARL1, ARL13B, ARL14EP, ARL16, ARL2,
ARL2-SNX15, ARL2BP, ARL4A, ARL4D, ARL5A, ARL5B, ARL6IP6, ARMC1, ARMC5, ARMC6, ARMCX3, ARMCX5, ARMCX5-GPRASP2, ARMCX6, ARMH1, ARMH3, ARNT, ARPC5, ARPP19, ARRDC1-AS1, ARRDC2, ARRDC3, ARRDC4, ARSK, ARV1,
ARVCF, ASAH2B, ASB1, ASB15, ASB16-AS1, ASB7, ASB9, ASCC3, ASF1B, ASGR1, ASH2L, ASL, ASNS, ASPM, ASXL2, ATAD2, ATAD3A, ATAD3B, ATAD5, ATF1, ATF3, ATF6, ATF6B, ATF7IP2, ATG10,
ATG12, ATG13, ATG16L1, ATG16L2, ATG2A, ATG2B, ATG3, ATG4A, ATG4B, ATG4C, ATG5, ATG7, ATG9A, ATL2, ATL3, ATM, ATMIN, ATP10D, ATP1A1, ATP1A1-AS1, ATP1A4, ATP1B3, ATP2B1, ATP2B4, ATP2C1,
ATP5F1B, ATP5F1D, ATP5IF1, ATP5MC1, ATP5ME, ATP5MJ, ATP5MK, ATP5PD, ATP5PF, ATP5PO, ATP6AP2, ATP6V0A1, ATP6V0A2, ATP6V0B, ATP6V0C, ATP6V0D1, ATP6V0E1, ATP6V1A, ATP6V1D, ATP6V1E1, ATP6V1F, ATP6V1G2, ATP9B, ATPAF2, ATRIP,
ATRN, ATRX, ATXN1L, ATXN2L, ATXN3, ATXN7L1, AUP1, AURKA, AURKAIP1, AURKB, AURKC, AVIL, AVPI1, AXDND1, AZI2, AZIN1, B2M, B3GALNT2, B3GAT3, B3GNT6, B4GALT1, B4GALT3, B4GALT4, B4GALT6, B9D1,
B9D2, BABAM1, BABAM2, BACC1, BACH1, BACH2, BAD, BAGE, BAGE2, BAGE3, BAGE4, BAGE5, BAK1, BAMBI, BANF1, BANP, BAP1, BAX, BAZ1B, BAZ2A, BAZ2B, BBIP1, BBLN, BBOF1, BBS4,
BBS5, BBS7, BBS9, BBX, BCAP29, BCAS2, BCAS3, BCAT1, BCKDHB, BCKDK, BCL10, BCL2A1, BCL2L1, BCL2L13, BCL2L2, BCL2L2-PABPN1, BCL6, BCL7B, BCLAF1, BCRP2, BDNF-AS, BDP1, BECN1, BEST1, BET1,
BET1L, BEX2, BEX5, BFAR, BFSP1, BHLHE40, BICD2, BICRA, BIN3, BIRC2, BIRC3, BIRC6, BKGD, BLCAP, BLM, BLOC1S3, BLOC1S5, BLOC1S5-TXNDC5, BLOC1S6, BLTP2, BLVRA, BLVRB, BLZF1, BMAL2, BMF,
BMP10, BMS1, BMS1P4, BNIP2, BNIP3L, BNIP5, BOD1, BOD1L1, BOP1, BORCS5, BORCS7, BORCS7-ASMT, BPGM, BPNT1, BRAF, BRAP, BRCA1, BRCA2, BRD10, BRD8, BRD9, BRF2, BRIX1, BRK1, BRMS1,
BRMS1L, BRPF3, BRWD1, BRWD3, BSDC1, BSG, BTAF1, BTBD19, BTBD9, BTD, BTF3, BTF3L4, BTG1, BTG2, BTG3, BTN1A1, BTN2A1, BTN2A2, BTN2A3P, BTN3A1, BTN3A2, BTN3A3, BTRC, BUB1B, BUB3,
BUD13, BUD23, BUD31, BYSL, C10orf71, C10orf95, C11orf21, C11orf24, C11ORF48, C11orf58, C11orf65, C11orf71, C12orf43, C12orf57, C12orf60, C14orf119, C16orf46, C18orf32, C19orf33, C19orf44, C19orf47, C19orf48P, C19orf53, C19orf73, C1D,
C1GALT1, C1GALT1C1, C1orf116, C1orf122, C1orf141, C1orf174, C1orf35, C1orf74, C1QTNF1, C21orf58, C22orf31, C22orf39, C22orf46P, C2CD2L, C2CD3, C2CD4B, C2CD5, C2orf42, C2orf69, C3AR1, C3orf18, C4orf33, C4orf46, C5AR2, C5orf15,
C5orf22, C5orf34, C6orf120, C6orf52, C6orf89, C8G, C8orf44, C8orf44-SGK3, C8orf82, C9orf163, C9orf43, C9orf72, C9orf78, CA1, CA5BP1, CAAP1, CACNA2D3, CACNA2D4, CACTIN, CACTIN-AS1, CACYBP, CAHM, CALCOCO1, CALCOCO2, CALHM5,
CALM2, CALM3, CALN1, CALR, CALR3, CALU, CAMK2D, CAMK2N1, CAMKMT, CAMLG, CAMP, CAMTA1, CAMTA2, CAND1, CANX, CAPG, CAPN10, CAPN15, CAPN9, CAPZA1, CARD19, CARD6, CARD8, CARD8-AS1, CARM1,
CARNMT1, CASC3, CASP10, CASP8AP2, CASP9, CASS4, CAT, CATSPER2P1, CATSPERD, CATSPERG, CAVIN2, CBFA2T3, CBLB, CBR4, CBX3, CBX3P2, CBX5, CBX8, CCAR1, CCAR2, CCDC107, CCDC117, CCDC124, CCDC13, CCDC144BP,
CCDC144CP, CCDC146, CCDC15, CCDC150, CCDC157, CCDC159, CCDC163, CCDC166, CCDC169, CCDC169-SOHLH2, CCDC174, CCDC18, CCDC180, CCDC183, CCDC191, CCDC22, CCDC25, CCDC27, CCDC28A, CCDC32, CCDC43, CCDC47, CCDC51, CCDC59, CCDC6,
CCDC61, CCDC68, CCDC7, CCDC77, CCDC8, CCDC85B, CCDC86, CCDC9, CCDC90B, CCDC97, CCL25, CCL26, CCL4, CCL5, CCL8, CCM2, CCN1, CCNA2, CCNB1, CCNB1IP1, CCND1, CCND2, CCND3, CCNG1, CCNH,
CCNI, CCNK, CCNL1, CCNL2, CCNT1, CCNT2, CCP110, CCPG1, CCRL2, CCSAP, CCSER2, CCT2, CCT3, CCT4, CCT6A, CCT6A3P, CCT6B, CCT7, CCT8L2, CD164, CD22, CD2AP, CD2BP2, CD300A, CD300LB,
CD33, CD3D, CD3G, CD46, CD48, CD53, CD55, CD59, CD63, CD69, CD74, CDA, CDADC1, CDC14A, CDC14B, CDC20B, CDC23, CDC25A, CDC25B, CDC25C, CDC26, CDC27, CDC37, CDC37L1, CDC40,
CDC42, CDC42EP1, CDC42EP4, CDC42SE1, CDC42SE2, CDC45, CDC50A, CDC5L, CDC6, CDC73, CDCA2, CDCA3, CDCA5, CDCA8, CDH15, CDH17, CDHR2, CDIN1, CDIPT, CDK11A, CDK11B, CDK12, CDK13, CDK19, CDK2AP2,
CDK4, CDK5, CDK5R2, CDK5RAP1, CDK5RAP2, CDKAL1, CDKL4, CDKN2C, CDKN2D, CDKN3, CDNF, CDR2, CDS2, CDV3, CEACAM18, CEBPB, CEBPG, CEBPZ, CECR2, CELF3, CELF6, CELSR3, CEMP1, CENPA, CENPE,
CENPF, CENPI, CENPK, CENPL, CENPN, CENPQ, CENPW, CEP104, CEP120, CEP131, CEP152, CEP164, CEP170, CEP295, CEP350, CEP43, CEP44, CEP57, CEP57L1, CEP63, CEP70, CEP78, CEP83, CEP85, CEP85L,
CEP89, CEP95, CEP97, CERT1, CETN2, CETN3, CFAP107, CFAP119, CFAP20, CFAP20DC, CFAP210, CFAP221, CFAP263, CFAP298, CFAP36, CFAP410, CFAP61, CFAP68, CFAP95, CFDP1, CFHR5, CFL1, CFLAR-AS1, CFP, CGA,
CGB1, CGB2, CHAC1, CHAF1A, CHCHD2, CHCHD3, CHCHD5, CHD4, CHD6, CHD8, CHD9, CHEK1, CHEK2, CHEK2P2, CHGB, CHKA, CHLSN, CHM, CHMP1B, CHMP3, CHMP4A, CHMP4B, CHMP4C, CHP1, CHPF,
CHPT1, CHST11, CHST9, CHTOP, CHUK, CHURC1, CHURC1-FNTB, CIAO1, CIAO2A, CIAO3, CIAPIN1, CIB1, CIDECP1, CIITA, CIMAP1C, CINP, CIPC, CIRBP, CIRBP-AS1, CIRSR, CISD1, CISD2, CISH, CIT, CITED2,
CITED4, CKAP2L, CKS1B, CKS2, CLASP2, CLCC1, CLCN2, CLCN3, CLCN6, CLCN7, CLDN12, CLDN14, CLDN15, CLDND1, CLDND2, CLEC11A, CLEC16A, CLEC4M, CLIC2, CLIC4, CLINT1, CLIP4, CLK1, CLK4, CLN5,
CLN8, CLP1, CLPB, CLPP, CLPTM1, CLPTM1L, CLPX, CLSPN, CLSTN3, CLTB, CLTC, CLUH, CLUL1, CMAHP, CMAS, CMBL, CMC2, CMIP, CMSS1, CMTM6, CMTR1, CMTR2, CNDP2, CNEP1R1, CNGA4,
CNIH4, CNNM2, CNOT1, CNOT10, CNOT11, CNOT2, CNOT3, CNOT6L, CNOT7, CNOT8, CNOT9, CNPY2, CNPY3, CNST, CNTROB, COA1, COA4, COA5, COA6, COG3, COG5, COG8, COL1A2, COL6A4P1, COLGALT1,
COLGALT2, COMMD10, COMMD2, COMMD7, COMMD9, COPA, COPB1, COPB2, COPE, COPS2, COPS3, COPS4, COPS5, COPS7A, COPS8, COPZ1, COQ10A, COQ10B, COQ2, COQ5, COQ6, COQ7, COQ8A, COQ8B, COQ9,
CORO1C, COTL1, COX10, COX14, COX18, COX20, COX4I1, COX5A, COX6B1, COX7A2, COX7A2L, COX7B, COX7C, COX8A, COXFA4L2, CPA5, CPD, CPEB2, CPEB3, CPEB4, CPED1, CPLANE2, CPNE1, CPOX, CPQ,
CPVL, CPXM1, CR1L, CRACR2A, CRADD, CREB1, CREB3, CREB3L2, CREB3L4, CREBBP, CREBL2, CREBRF, CREBZF, CRELD1, CREM, CRIPT, CRK, CRKL, CRLF3, CRLS1, CRNDE, CRPPA, CRTAP, CRTC2, CRY2,
CRYM, CRYZ, CRYZL1, CS, CSAG1, CSDE1, CSF2RB, CSF3, CSK, CSNK1A1, CSNK1D, CSNK1E, CSNK1G1, CSNK1G2, CSNK1G3, CSPP1, CSRNP1, CSRNP2, CSRP1, CST7, CSTF1, CSTF2, CSTF2T, CSTF3, CTC1,
CTCF, CTCFL, CTDNEP1, CTDP1, CTDSPL2, CTH, CTIF, CTNNBIP1, CTNNBL1, CTNND1, CTR9, CTTNBP2NL, CTU1, CTU2, CUEDC2, CUL4B, CUL7, CUL9, CUTA, CWC22, CWC25, CWF19L1, CWF19L2, CX3CR1, CXCL2,
CXCL8, CXorf58, CXXC1, CYB561D2, CYB5B, CYB5D1, CYB5D2, CYB5R2, CYB5R4, CYB5R5, CYBRD1, CYCS, CYLD, CYP11A1, CYP17A1, CYP1B1-AS1, CYP2R1, CYP3A5, CYP46A1, CYP51A1, CYSTM1, CYTH1, CYTH2, CYTH4, CYTIP,
CYTOR, DAAM1, DAB2, DACT3, DAD1, DALRD3, DAP, DAPK3, DARS2, DAZAP2, DBF4, DBF4B, DBP, DBT, DCAF1, DCAF11, DCAF13, DCAF15, DCAF16, DCAF17, DCAF4, DCAF4L2, DCAF6, DCAF7, DCAKD,
DCDC1, DCLRE1B, DCP1A, DCP1B, DCPH1, DCTN2, DCTN3, DCTN4, DCTN5, DCTN6, DCTPP1, DCUN1D3, DCUN1D4, DCUN1D5, DDA1, DDB2, DDIAS, DDIT3, DDIT4, DDOST, DDR2, DDRGK1, DDX10, DDX11L2, DDX17,
DDX18, DDX19A, DDX19B, DDX20, DDX21, DDX23, DDX25, DDX27, DDX28, DDX39A, DDX3X, DDX41, DDX42, DDX49, DDX5, DDX50, DDX51, DDX53, DDX55, DDX56, DDX59, DDX6, DECR1, DEDD, DEDD2,
DEFB129, DEFB133, DENND1B, DENND3, DENND4A, DENND4B, DENND5A, DENND5B, DENND6A, DEPDC1B, DEPDC4, DERL1, DERL2, DERL3, DESI1, DESI2, DEUP1, DFFA, DFFB, DGAT1, DGAT2L6, DGCR5, DGCR6, DGCR6L, DGUOK,
DHCR7, DHDDS, DHPS, DHRS1, DHRS11, DHRS12, DHRS7B, DHRSX, DHTKD1, DHX15, DHX29, DHX33, DHX36, DHX38, DHX40, DHX8, DHX9, DIABLO, DIAPH1, DIAPH3, DIP2A, DIPK2A, DIRAS1, DISC1, DIXDC1,
DKFZP434A062, DKKL1, DLAT, DLD, DLEU2, DLX2, DMAC1, DMAC2, DMBX1, DMP1, DMRTC2, DMTF1, DMXL1, DMXL2, DNAAF10, DNAAF19, DNAAF5, DNAAF8, DNAH14, DNAI3, DNAJA2, DNAJA3, DNAJB1, DNAJB11, DNAJB12,
DNAJB2, DNAJB4, DNAJB5, DNAJB6, DNAJB8, DNAJB9, DNAJC1, DNAJC12, DNAJC14, DNAJC16, DNAJC17, DNAJC19, DNAJC2, DNAJC24, DNAJC25, DNAJC25-GNG10, DNAJC27, DNAJC27-AS1, DNAJC30, DNAJC4, DNAJC7, DNAJC9, DNAJC9-AS1, DNM2, DNTTIP1,
DNTTIP2, DOCK4, DOK1, DOK2, DOLK, DOLPP1, DORIP1, DOT1L, DPAGT1, DPCD, DPF3, DPH2, DPH3, DPH6, DPM1, DPP3, DPP8, DPP9, DPYSL2, DQX1, DRAM1, DRAXIN, DRC10, DRC12, DRC3,
DRC7, DRC8, DRC9, DRGX, DROSHA, DSC1, DSC2, DSCR4, DSCR8, DSE, DSN1, DSTYK, DTD2, DTL, DTWD2, DTX1, DTX4, DTYMK, DUS2, DUS3L, DUS4L, DUSP1, DUSP10, DUSP11, DUSP12,
DUSP14, DUSP16, DUSP19, DUSP21, DUSP23, DUSP3, DUSP4, DUSP5, DUSP8, DVL1, DXO, DYNC1H1, DYNC1I2, DYNC2I2, DYNC2LI1, DYNLT2, DYNLT2B, DYNLT3, DYNLT4, DYRK1A, DYRK3, DYSF, E2F1, E2F3, E2F4,
E4F1, EAPP, EARS2, EBAG9, EBF1, EBP, ECD, ECH1, ECM1, ECSIT, EDARADD, EDC3, EDEM1, EDEM2, EDEM3, EDF1, EDN2, EEA1, EED, EEF1A1, EEF1AKMT3, EEF1B2, EEF2, EEF2K, EEF2KMT,
EEIG2, EFCAB11, EFCAB14, EFCAB5, EFCAB7, EFHC2, EFL1, EFR3A, EFTUD2, EGF, EGLN2, EGR1, EGR3, EGR4, EHBP1L1, EHD1, EHD4, EHF, EHMT1, EID1, EIF1, EIF1AD, EIF1AX, EIF1B, EIF2A,
EIF2AK3, EIF2B1, EIF2B3, EIF2B4, EIF2S2, EIF2S3, EIF3A, EIF3D, EIF3E, EIF3F, EIF3H, EIF3I, EIF3K, EIF3M, EIF4A1, EIF4A3, EIF4B, EIF4E, EIF4E2, EIF4EBP2, EIF4EBP3, EIF4ENIF1, EIF4G3, EIF5A, EIF6,
EIPR1, ELAC2, ELAVL1, ELF3, ELK4, ELL, ELL2, ELMO1, ELMO2, ELOC, ELOF1, ELOVL3, ELOVL5, ELOVL7, ELP1, ELP3, ELP4, ELP5, ELP6, EMC10, EMC2, EMC3, EMC4, EMC7, EMC8,
EMC9, EMD, EMG1, EML6, EMP3, EMSY, ENC1, ENDOG, ENDOV, ENO1, ENO1-AS1, ENOPH1, ENOSF1, ENOX2, ENSA, ENTPD3-AS1, ENTPD5, ENTR1, ENY2, EOLA1, EOLA2, EP400, EP400P1, EPB41, EPB41L4A,
EPC2, EPCIP-AS1, EPM2AIP1, EPN1, EPOP, EPPK1, EPRS1, EPS15, EPS8L3, ERAP1, ERBIN, ERCC1, ERCC5, ERCC6L2, ERCC6L2-AS1, ERF, ERG28, ERGIC2, ERH, ERI1, ERI3, ERICH1, ERLIN2, ERMARD, ERP29,
ERP44, ERV3-1, ERVFRD-1, ESCO1, ESCO2, ESF1, ESPL1, ESPNP, ESR2, ESS2, ESYT1, ESYT2, ETF1, ETFB, ETFDH, ETNK1, ETV1, ETV2, ETV3, ETV5, EVI2B, EVI5L, EXD1, EXD2, EXO1,
EXOC1, EXOC3L1, EXOC4, EXOC5, EXOC6B, EXOC8, EXOSC4, EXOSC7, EXOSC9, EXPH5, EXT1, EXTL2, EYA3, F11R, F13B, F2RL3, FAAP24, FABP5P3, FADD, FADS1, FAF1, FAF2, FAHD1, FAHD2A, FAHD2B,
FAM111A, FAM117A, FAM124B, FAM131A, FAM135A, FAM138D, FAM149B1, FAM161B, FAM162A, FAM163B, FAM168A, FAM174A, FAM174C, FAM177A1, FAM184A, FAM185A, FAM199X, FAM216A, FAM219B, FAM220A, FAM221B, FAM222A, FAM229B, FAM234A, FAM32A,
FAM3C, FAM50A, FAM53C, FAM76A, FAM76B, FAM86B1, FAM86C2P, FAM86DP, FAM86EP, FAM86HP, FAM8A1, FAM91A1, FAN1, FANCA, FANCB, FANCD2, FANCF, FANCM, FANK1, FAR1, FARS2, FARSA, FASN, FASTKD1, FASTKD3,
FASTKD4, FAU, FBL, FBXL12, FBXL17, FBXL18, FBXL19, FBXL19-AS1, FBXL20, FBXL5, FBXL8, FBXL9P, FBXO11, FBXO15, FBXO22, FBXO24, FBXO28, FBXO30, FBXO31, FBXO33, FBXO34, FBXO38, FBXO4, FBXO42, FBXO45,
FBXO46, FBXO48, FBXO5, FBXO8, FBXO9, FBXW11, FBXW2, FBXW5, FBXW7, FBXW9, FCF1, FCGR2A, FCHO1, FCRLA, FCRLB, FCSK, FDPS, FDXACB1, FDXR, FEM1A, FEM1C, FEN1, FER, FERMT3, FFAR3,
FGD6, FGFR1OP2, FGGY, FH, FHAD1, FHIP1B, FIBP, FICD, FILIP1, FIRRM, FITM2, FIZ1, FKBP14, FKBP15, FKBP1A, FKBP1A-SDCBP2, FKBP2, FKBP3, FKBP7, FKBP8, FKBPL, FKTN, FLAD1, FLJ13224, FLJ21408,
FLJ30679, FLJ36000, FLJ42351, FLJ45079, FLOT2, FLVCR1, FLVCR1-DT, FLYWCH2, FMC1, FMNL2, FMO4, FMR1NB, FN3KRP, FNBP1L, FNBP4, FNDC11, FNDC3B, FNIP1, FNTB, FOS, FOSB, FOSL1, FOSL2, FOXA1, FOXA3,
FOXD3, FOXH1, FOXJ3, FOXK2, FOXL2, FOXL2NB, FOXN2, FOXO3, FOXP1, FOXRED1, FPR3, FRAT1, FRG1, FRG1BP, FRRS1, FRS2, FRYL, FSBP, FSCN1, FTH1, FTL, FTO, FTSJ1, FTSJ3, FTX,
FUBP1, FUNDC1, FUNDC2, FURIN, FUT1, FUT2BP, FUZ, FXR1, FXR2, FYB1, FYB2, FYCO1, FYRD1, FZR1, G0S2, G3BP1, G3BP2, GAB2, GAB3, GABARAP, GABARAPL1, GABARAPL2, GABPA, GABPB1, GABPB1-IT1,
GABPB2, GADD45A, GADD45B, GADD45G, GAK, GAL3ST4, GALC, GALE, GALK2, GALNT11, GALNT4, GALNT5, GALNT6, GALP, GAN, GANAB, GANC, GAPDH, GAPDHS, GAR1, GARIN5A, GARS1, GART, GAS2L2, GAS5,
GATAD1, GATAD2A, GATAD2B, GATB, GATC, GBA1, GBF1, GBP2, GBP4, GCAT, GCC1, GCC2, GCDH, GCSAM, GCSAML, GCSH, GDAP2, GDE1, GDF11, GDF9, GDPD1, GDPGP1, GEM, GEMIN6, GEMIN8,
GEMIN8P4, GET1, GET3, GFM2, GFPT1, GGA1, GGA2, GGA3, GGCT, GGCX, GGPS1, GHITM, GID4, GIMAP2, GIMAP8, GIN1, GINS3, GINS4, GIPR, GIT2, GJC3, GJD2, GK, GK5, GLA,
GLB1, GLB1L, GLG1, GLI1, GLIPR1, GLO1, GLOD4, GLRX5, GLS, GLTP, GLTPD2, GLYCTK, GLYR1, GM2A, GMCL1, GMDS, GMFG, GMPPA, GMPPB, GMPR, GNA12, GNA15, GNAI3, GNB1, GNB2,
GNG5, GNG7, GNL2, GNL3, GNPNAT1, GNRHR2, GOLGA1, GOLGA2, GOLGA5, GOLGB1, GOLPH3, GOLPH3L, GOLT1B, GON4L, GON7, GORASP1, GORASP2, GOSR1, GOT1, GP1BB, GP6, GPALPP1, GPAM, GPATCH2L, GPBP1,
GPBP1L1, GPCPD1, GPHRA, GPHRB, GPKOW, GPN2, GPN3, GPR108, GPR132, GPR137, GPR137C, GPR146, GPR151, GPR153, GPR183, GPR3, GPR83, GPR85, GPRASP2, GPRC5C, GPRIN2, GPS2, GPSM1, GPX4, GRAMD1A,
GRAMD2B, GRB2, GRIK1, GRK4, GRK6, GRN, GRPEL1, GRPEL2, GRPR, GRWD1, GSE1, GSK3A, GSK3B, GSPT1, GSTA4, GSTCD, GSTO1, GTF2A1, GTF2A2, GTF2B, GTF2E1, GTF2F1, GTF2F2, GTF2H1, GTF2H3,
GTF2IRD2, GTF2IRD2B, GTF3C1, GTF3C2, GTF3C5, GTF3C6, GTPBP1, GTPBP10, GTPBP2, GTPBP3, GTPBP4, GTPBP8, GTSE1, GTSE1-DT, GUF1, GUK1, GUSB, GUSBP11, GUSBP2, GYPA, GYPB, GYPC, GYPE, GYS1, H1-0,
H1-2, H1-4, H1-9P, H2AC11, H2AC12, H2AC13, H2AC14, H2AC15, H2AC16, H2AC17, H2AC20, H2AC21, H2AC25, H2AC2P, H2AC4, H2AC6, H2AC7, H2AC8, H2AX, H2AZ2, H2BC11, H2BC12, H2BC13, H2BC14, H2BC15,
H2BC17, H2BC18, H2BC21, H2BC26, H2BC4, H2BC5, H2BC7, H2BC8, H2BC9, H3-3B, H3C1, H3C10, H3C13, H3C2, H3C4, H3C7, H4C1, H4C11, H4C12, H4C2, H4C3, H4C4, H4C5, H4C8, H4C9,
HACD1, HACE1, HACL1, HACL2, HADH, HAPSTR1, HARBI1, HAT1, HAUS2, HAUS5, HAUS6, HAUS7, HAUS8, HAVCR2, HAX1, HBBP1, HBD, HBP1, HBS1L, HCCS, HCFC1, HCFC1R1, HCG11, HCG18, HDAC4,
HDAC5, HDAC6, HDAC8, HDGF, HDGFL2, HDGFL3, HDLBP, HEATR1, HEATR3, HEATR6, HECA, HECTD1, HECTD2, HECTD3, HELB, HELQ, HEMGN, HEMK1, HEPACAM2, HEPH, HEPHL1, HERC1, HERPUD1, HERPUD2, HES1,
HES4, HEXIM1, HEXIM2, HGS, HHIP, HHIPL1, HIBADH, HIBCH, HIGD1A, HIGD2A, HIGD2B, HIKESHI, HILPDA, HINT3, HIP1R, HIPK1, HIRA, HIRIP3, HIVEP1, HIVEP2, HJV, HK2, HLA-DPB2, HLA-E, HLF,
HLTF, HM13, HMBOX1, HMBS, HMG20A, HMG20B, HMGB1, HMGB2, HMGCR, HMGCS1, HMGN1, HMGN2P46, HMGN4, HMGXB3, HMMR, HMOX2, HNF1A-AS1, HNRNPA0, HNRNPA1, HNRNPA1P10, HNRNPA2B1, HNRNPA3, HNRNPC, HNRNPD, HNRNPDL,
HNRNPF, HNRNPH1, HNRNPH2, HNRNPK, HNRNPL, HNRNPLL, HNRNPR, HNRNPU, HNRNPUL1, HNRNPUL2, HNRNPUL2-BSCL2, HOMER1, HOMEZ, HOXB9, HOXC10, HOXC9, HPD, HPGD, HPN, HPS4, HPS5, HPS6, HRC, HS2ST1, HS3ST3B1,
HSCB, HSD11B1, HSD11B1L, HSD17B1, HSD17B12, HSD17B4, HSD17B7, HSD17B7P2, HSF1, HSF2BP, HSP90AB1, HSP90B1, HSPA13, HSPA14, HSPA1L, HSPA4, HSPA4L, HSPA5, HSPA8, HSPA9, HSPB6, HSPBP1, HSPD1, HSPE1, HSPE1-MOB4
